cellular response to nutrient levels
Mus musculus, miEAA, miRPathDB GO Biological process mature

microRNAs (12):
- mmu-miR-135a-5p
- mmu-miR-135b-5p
- mmu-miR-151-3p
- mmu-miR-1a-3p
- mmu-miR-206-3p
- mmu-miR-23a-3p
- mmu-miR-23b-3p
- mmu-miR-378b
- mmu-miR-463-3p
- mmu-miR-511-5p
- mmu-miR-532-5p
- mmu-miR-582-5p
